Organism: Homo sapiens
Source: Enrichr library DisGeNET
Set type: genes associated with a disease
Resource: https://www.disgenet.org

Genes (62):
ACTA1 AP4E1 ATP7A ATR ATRIP BAZ1B BCOR BLM CENPE CEP152 CHD7 CHRNB1 CLIP2 CPAP DSTYK ELN EYA1 FBN1 FBXL4 FMR1 GTF2I GTF2IRD1 LIG4 LIMK1 LMNA
MED12 MTM1 MYH3 MYH7 NALCN NFIX NHS NOG NOTCH3 NSDHL NSUN2 PAX3 PCNT PLK4 PQBP1 RBBP8 RFC2 RYR1 SELENON SEMA3E SIN3A SIX1 SLC16A2 SLC6A8 SLC9A6
TBL1XR1 TBL2 TBX1 TNNI2 TNNT3 TPM2 TPM3 TRAIP UBE3B UPF3B WRN ZDHHC9

Set: Narrow face
